HP_INCREASED_DOUBLE_NEGATIVE_T_CELL_NUMBER
Homo sapiens, MSigDB 2026.2.Hs, Human Phenotype Ontology

Increased double-negative T cell number. Abnormal increase of double negative (DN) CD3+CD4-CD8- T cells, measured as percentage of total CD3+ T cells in the blood, compared to a reference range for a given sex and age-group. These are usually measured within the TCR alpha/beta positive population. [PMID:19176318, PMID:34474549]

Exact source: HP:0002851

Members (5):
- WAS (WASP actin nucleation promoting factor)
- FAS (Fas cell surface death receptor)
- CASP10 (caspase 10)
- PIK3CG (phosphatidylinositol-4,5-bisphosphate 3-kinase catalytic subunit gamma)
- FASLG (Fas ligand)
